Set: Uropod
Species: Homo sapiens
Database: Enrichr library Jensen COMPARTMENTS
Set type: proteins located in a subcellular compartment
Resource: http://compartments.jensenlab.org/

Genes (11):
- PIP5K1B (phosphatidylinositol-4-phosphate 5-kinase type 1 beta)
- SPN (sialophorin)
- PIP5K1C (phosphatidylinositol-4-phosphate 5-kinase type 1 gamma)
- ICAM2 (intercellular adhesion molecule 2)
- FLOT1 (flotillin 1)
- SELPLG (selectin P ligand)
- FLOT2 (flotillin 2)
- SCIMP (SLP adaptor and CSK interacting membrane protein)
- EZR (ezrin)
- PSTPIP1 (proline-serine-threonine phosphatase interacting protein 1)
- MSN (moesin)
